Set: activation of GTPase activity (GO:0090630)
Species: Danio rerio
Database: FishEnrichr library GO Biological Process GeneRIF
Set type: genes linked to the term through PubMed papers that mention both

Genes (9):
rac1a, rgs2, net1, sox10, ctnnb1, gbp4, arhgap1, ppardb, plxna3
